Organism: Caenorhabditis elegans
Source: TransmiR v3, ChIP-seq

Level 1: binding at a predicted promoter (9):
- cel-mir-239a
- cel-mir-2221
- cel-mir-356a
- cel-mir-5549
- cel-mir-230
- cel-mir-1830
- cel-mir-354
- cel-mir-60
- cel-mir-249

Level 2: binding at a promoter supported by high-throughput data (4):
cel-mir-2215, cel-mir-54, cel-mir-55, cel-mir-56

Transcription factor: sem-4 (Spalt-like protein sem-4)
